# USF2 (upstream transcription factor 2, c-fos interacting) (part 1 of 6)

Organism: Homo sapiens
Source: UniBind robust binding sites
Method: ChIP-seq peaks with a well-placed motif match, within 1000 bases of a transcription start site; from most of the collection's experiments

Genes with a site, most supported first (18180):
SDF4 B3GALT6 C1orf174 LINC01134 CAMTA1 ENO1 ENO1-AS1 UBE4B AGTRAP MTHFR CLCN6 DNAJC16 ENSG00000235084 ENSG00000237301 ALDH4A1 OTUD3 ZBTB40 STMN1 MIR3917 DHDDS HMGN2 GPATCH3 DNAJC8 TAF12 ENSG00000229388
EPB41 RBBP4 TSLIG1 ZMYM6 ZMYM1 ENSG00000271741 THRAP3 UTP11 RRAGC RRAGC-DT PPT1 RLF YBX1 ATP6V0B ENSG00000285649 AKR1A1 CDKN2C FAF1 CC2D1B AL513218.2 FOXD3 FOXD3-AS1 DEPDC1 DEPDC1-AS1 ZZZ3
PKN2 PKN2-AS1 GPSM2 NRAS PRPF3 SLC39A1 CREB3L4 AL358472.3 UBAP2L LTAP1 UBE2Q1 GBA1LP GBA1 SCAMP3 MIR9-1HG PRRC2C PRDX6 PRDX6-AS1 ZBTB37 GAS5 CACYBP LOC105371622 ENSG00000230124 STX6 RGL1
ARPC5 KLHL12 ZC3H11A ZBED6 SNRPE RAB29 AC119673.1 RAB3GAP2 BROX AIDA PYCR2 ENSG00000255835 LINC01703 TRIM11 AL139288.1 UPF2 COMMD3 COMMD3-BMI1 OTUD1 AL512603.2 ARHGAP12 EPC1 EPC1-AS1 ENSG00000233825 MARCHF8
MAPK8 OGDHL SGMS1 ENSG00000226200 EGR2 NRBF2 SIRT1 VPS26A ADK COMTD1 ZNF503 ZNF503-AS2 MMS19 UBTD1 AVPI1 HPS1 HPS1-AS1 ENSG00000289758 ARL3 SFXN2 SMC3 CACUL1 EIF3A ENSG00000289126 RNH1
LOC124906938 TPP1 AC091564.6 PPFIBP2 SYT9-AS1 EIF3F IPO7 DEPDC7 COMMD9 MTCH2 SLC43A1 ZFP91 ENSG00000255073 TMEM258 FEN1 MIR611 UBXN1 TAF6L AP001160.2 NAA40 STIP1 ENSG00000288852 ENSG00000289486 ARL2 ARL2-SNX15
ENSG00000289883 ENSG00000279243 AP000769.6 SCYL1 KAT5 CFL1 RAD9A DHCR7 DHCR7-DT LAMTOR1 ARAP1 UVRAG ENSG00000255507 PICALM CUL5 AP003307.1 USP28 SIK3 AP000936.1 VPS11 LOC124902769 USP2-AS1 TBCEL SC5D RPUSD4
SIRAL1 FOXM1 RHNO1 GAPDH COPS7A ENSG00000288814 M6PR CCDC91 AC022364.1 AMN1 AMN1-AS1 SLC38A2 SLC38A2-AS1 SLC38A4-AS1 CCNT1 RHEBL1 ATF1 SLC61A1 MAP3K12 HOXC10 ENSG00000251151 ENSG00000273049 HOXC9 BLOC1S1 ENSG00000258311
CD63 CD63-AS1 PIP4K2C CDK4 MIRLET7I LINC01465 MIRLET7IHG AC048341.2 TBK1 AC135279.4 TBC1D30 GNS ENSG00000288591 SLC35E3 RAB21 OSBPL8 ENSG00000257526 ATP2B1 ATP2B1-AS1 UTP20 UQCC6 TDG ENSG00000288744 HCFC2 GLT8D2
ALDH1L2 WASHC4 MVK MMAB GIT2 SH2B3 ATXN2 ATXN2-AS ERP29 TMEM116 PLBD2 RBM19 ORAI1 LINC02985 VPS33A ENSG00000256861 VPS37B SBNO1-AS1 SBNO1 MIR8072 PUS1 ENSG00000255992 ZNF84 ZNF84-DT LATS2
LOC101928764 MIPEPP3 MIPEP PCOTH BRCA2 ZAR1L RCBTB1 KPNA3 AL136301.1 LAMP1 OSGEP APEX1 PIP4P1 PNP NRL PPP2R3C PRORP ENSG00000258790 ATG14 ZBTB25 ZBTB1 MAX ZFYVE26 TMED10 AL691403.2
AF111167.1 ENSG00000289340 CIPC ENSG00000259164 ADCK1 GTF2A1 GTF2A1-AS1 DGLUCY ATXN3 BTBD7 UNC79 AL118558.3 ENSG00000289482 ENSG00000279140 SLC12A6 NOP10 NUTM1 GPR176 GPR176-DT CCDC32 SERF2 LOC105370802 ADAM10 ENSG00000286897 MINDY2
MINDY2-DT SNX1 CIAO2A SPG21 C15orf61 IQCH-AS1 RNU6-1 CLN6 ENSG00000260007 MYO9A SENP8 HEXA HEXA-AS1 ENSG00000260729 NPTN ULK3 COX5A SCAPER ISG20 RCCD1 ENSG00000258384 TSR3 GNPTG UNKL-AS1 CLCN7
HAGH FAHD1 NTHL1 TSC2 ATP6V0C ENSG00000259784 AMDHD2 ENSG00000215154 LOC652276 NAA60 ENSG00000263212 UBN1 GLYR1 ALG1 NAGPA HAPSTR1 NDE1 MARF1 MIR484 UQCRC2 AC092119.2 GGA2 RBBP6 CLN3 ENSG00000261832
SPNS1 ENSG00000261067 ZNF771 PHKG2 BCL7C MIR762 AC135048.2 STX4 VPS35 ORC6 HERPUD1 SETD6 ENSG00000289004 SLC38A7 PDP2 ATP6V0D1 ATP6V0D1-DT ENSG00000261884 WWP2 CMTR2 LOC102723786 CMC2 CENPN ENSG00000286221 HSDL1
DNAAF1 KIAA0513 ENSG00000289551 ZC3H18 ENSG00000289151 GALNS TRAPPC2L TCF25 WDR81 CTNS SHPK ENSG00000262304 RABEP1 ENSG00000215067 RNASEK SLC16A13 DVL2 GABARAP ENSG00000279641 EIF4A1 ENSG00000264772 FLCN ENSG00000264187 GID4 ATPAF2
TOP3A SMCR8 PRPSAP2 ENSG00000289213 SACK1G ALDH3A2 Y_RNA AKAP10 NATD1 ENSG00000289453 SARM1 LRRC37B ENSG00000264300 ZNF207 MIR632 LIG3 RAD51D ENSG00000267321 AATF SYNRG AC243585.2 RPL23 SNORA21 MIEN1 NR1D1
NAGLU ENSG00000266929 MLX PLEKHH3 ENSG00000261514 G6PC3 KANSL1 KANSL1-AS1 HOXB7 ATP5MC1 PDK2 MRPL27 EME1 MBTD1 UTP18 TRIM37 LOC124904039 CLTC AC091271.1 USP32 MED13 ENSG00000289293 DDX5 CEP95 GNA13
BPTF FDXR ACOX1 TEN1 TEN1-CDK3 MFSD11 SRSF2 GAA MCRIP1 ARHGDIA MAFG MILIP ASPSCR1 AC132872.1 LINC01970 NARF NARF-AS2 QTGAL USP14 LPIN2 MYL12A AP005329.3 ANKRD12 NDUFV2-AS1 VAPA
RNMT MIMS1 SLC35D4 RMC1 TAF4B TRAPPC8 AC009831.1 MAPRE2 DYM TXNL1 SEC11C AC064801.1 ADNP2 FSTL3 PTBP1 FAM174C C19orf25 UQCR11 ENSG00000267059 KLF16 AC012615.1 TIMM13 SGTA DOHH EEF2
PIAS4 CHAF1A AC011498.1 MYDGF KDM4B PTPRS RPL36 HSD11B1L MICOS13 DUS3L KHSRP MCOLN1 AC022146.2 ENSG00000167774 RPS28 NDUFA7 HNRNPM ENSG00000279827 ENSG00000167807 FDX2 ILF3 ILF3-DT QTRT1 TNPO2 GET3
RAD23A GIPC1 HACL2 MRPL34 PGPEP1 ZNF507 ANKRD27 RGS9BP PEPD WDR62 THAP8 HNRNPL PLD3 C19orf47 EGLN2 EXOSC5 BCKDHA RELB ZC3H4 SAE1 CCDC9 AC008532.1 DBP BAX AKT1S1
TBC1D17 C19orf48P AC010327.8 ISOC2 U2AF2 ZNF324 KIDINS220 ODC1 ENSG00000257135 E2F6 ASXL2 SLC35F6 CAD MPV17 ZNF512 ENSG00000259080 WDR43 YPEL5 THUMPD2 ZFP36L2 LRPPRC ENSG00000288707 SRBD1 XPO1 TMEM131
REV1 POLR1B TMEM185B METAP1D DLX2 DLX2-DT LNPK HNRNPA3 AC079305.3 MIR4444-1 STK17B CYP20A1 ENSG00000289294 CCNYL1 KANSL1L AC006994.2 ATIC SPEGNB MFF MFF-DT ARMC9 SCLY HDAC4 HDAC4-AS1 HDLBP
SEPTIN2 ENSG00000233806 PCED1A VPS16 ADISSP KAT14 PET117 LINC00652 LCDR GZF1 MAPRE1 NCOA6 TRPC4AP PHF20 AL035420.1 DHX35 ENSG00000261431 AL023803.3 TOP1 CTSA NEURL2 ARFGEF2 YTHDF1 TPD52L2 ENSG00000268858
ENSG00000290226 RCAN1 ENSG00000288711 VPS26C AP001412.1 DYRK1A AP001437.1 AP001437.2 HMGN1 CSTB ENSG00000182912 PES1 MORC2 TUG1 RNF185 MIR3928 TOM1 AL008635.1 PLA2G6 ATF4 EP300-AS1 TEF CENPM ENSG00000144455 TBC1D5
LOC105376975 RAB5A EFHB SGO1 ENSG00000231304 STT3B ENSG00000288926 FBXL2 LOC124909362 PDCD6IP PDCD6IP-DT SLC25A38 AC104850.2 EIF1B ENTPD3-AS1 WDR6 IP6K1 RBM15B ABHD14B ACY1 DUSP7 UQCC5 DENND6A DENND6A-DT SLC35A5
ATG3 HSPBAP1 TPRA1 MCM2 ACAD9-DT ACAD9 GYG1 HPS3 SLC33A1 ENSG00000284952 LOC105374174 MFSD1 AC080013.5 PHC3 EIF5A2 AC061708.1 MCCC1 EIF4G1 BCL6 ENSG00000289331 ENSG00000290021 ATP13A3 ENSG00000233058 ACAP2 DLG1
DLG1-AS1 DRC9 LMLN ATP5ME MYL5 UVSSA MED28 MED28-DT PGCKA1 COMMD8 LOC107986277 EXOC1 DCK RCHY1 THAP6 BMP2K BMP2K-DT HNRNPD ENSG00000272677 HNRNPDL ENOPH1 HELQ MRPS18C NUDT9 EIF4E
AC019131.1 H2AZ1 ENSG00000245322 UBE2D3 CISD2 MAD2L1 ENSG00000250938 TMEM192 ENSG00000248925 PDCD6 PDCD6-AHRR MRPL36 SUB1 RIMOC1 NNT ENSG00000248092 ADAMTS6 SREK1 AC025442.1 CDK7 CCDC125 AK6 RAD17 TAF9 RFESD
SLC25A46 APC SNX2 LMNB1 LMNB1-DT FNIP1 ENSG00000273217 ENSG00000279584 RAD50 AFF4 AFF4-DT GRPEL2 ENSG00000285736 SLC26A2 DCTN4 ANXA6 AC008641.1 SLC36A1 PANK3 NPM1 DUSP1 LOC105377730 ATP6V0E1 CREBRF CPEB4
RAB24 PRELID1 CANX SSR1 SNRNP48 ENSG00000285639 AL353152.2 TUBB NEU1 C2 EHMT2 BRD2 CUTA FKBP5 MTCH1 DNPH1 ZNF318 ENSG00000287055 SLC35B2 GCLC PHF3 CEP162 ZNF292 LOC124901355 PRDM1
CD164 AL359711.2 SLC60A2 SLC60A2-DT HSF2 RNF146 TNFAIP3 ENSG00000237499 RAET1K DCPH1 RMND1 TMEM181 IGF2R QKI ENSG00000270419 SNX8 EIF3B AP5Z1 ENSG00000235944 ENSG00000291099 MATCAP2 ANLN C7orf25 NUDCD3 OGDH
GUSB VPS50 SLC25A13 LMTK2 ZNF789 MCM7 AP4M1 LAMTOR4 ENSG00000288976 VGF ENSG00000228393 HBP1 AHCYL2 LINC-PINT CNOT4 SLC37A3 CTSB BNIP3L SDAD1P1 RAB11FIP1 KAT6A ATP6V1H MRPL15 LACTB2 XKR9
ENSG00000285579 SNX16 LINC02235 MTDH AP002982.2 LAPTM4B ZNF706 ATP6V1C1 AP003550.1 SLC25A32 DCAF13 EIF3E EMC2 NSMCE2 WASHC5 TSNARE1 AC134682.1 EEF1D TIGD5 ZFTRAF1 AC084125.1 KIFC2 RIC1 INCR1 KDM4C
PLIN2 NFX1 UBAP2 ENSG00000288949 GALT ENSG00000258728 ZCCHC7 LOC105376034 SLC25A51 ABHD17B C9orf85 PTPDC1 MIRLET7A1HG TRMO AL499604.1 TEX10 POLE3 C9orf43 ATP6V1G1 MEGF9 NR6A1 TRUB2 COQ4 SET TBC1D13
NUP188 DOLK NTMT1 FUBP3 MRPS2 PIERCE1 GTPBP6 SLC25A6 AP1S2 GK USP9X DDX3X KDM6A ELK1 RRAGB GLA HNRNPH2 ARMCX6 ARMCX3 AL035427.1 AL035427.2 GPRASP3 BEX2 TCEAL1 LINC01285
CUL4B MTM1 ISG15 HES4 NADK ENSG00000237436 SLC25A33 DFFA SRM HMGCL SRRM1 SPOCD1 PHC2 GNL2 AL513220.1 ENSG00000285728 UROD ST6GALNAC3 AMPD2 GNAT2 RBM15 RBM15-AS1 SLC16A1 ENSG00000226419 POLR3C
RNF115 PIP5K1A ADAR PMVK AL451085.1 CLK2 GLMP ENSG00000289593 DUSP23 POGK TOR3A NPL PPFIA4 NUAK2 PACC1 TASOR2 GDI2 AL596094.1 ENKUR THNSL1 HNRNPF ERCC6 CCAR1 SUPV3L1 DNAJB12
POLR3A PTEN TNKS2 TNKS2-DT LZTS2 FBXW4 AC010789.2 GATD1 GATD1-DT CTSD AC068580.1 ENSG00000250644 PIK3C2A HPS5 GTF2H1 PRMT3 SLC35C1 SELENOH ENSG00000254732 PC SYT12 UCP2 AP003717.4 DLG2 TMEM126B
HINFP ENSG00000149557 STT3A YAF2 PPHLN1 SLC38A1 ENSG00000258101 TUBA1C COX14 AC074032.1 DIP2B DAZAP2 EIF4B HOXC13 HOXC13-AS HOXC-AS1 TIMELESS NEMP1 PPM1H FAABTP SOCS2 SOCS2-AS1 SPRING1 RNFT2 SPPL3
ENSG00000286493 FNDC3A INTS6 INTS6-AS1 SUPT16H LOC107984643 DCAF11 CHMP4A ENSG00000254692 CFL2 FBXO33 LOC105370460 KLHL28 TOGARAM1 GMFB HIF1A ENSG00000258777 ANGEL1 GOLGA5 SPG11 TRPM7 LOC128092252 ATOSA ENSG00000287500 PARP6
ENSG00000275527 RPP25 LOC101929408 AC106028.2 AC106028.4 CORO7-PAM16 CORO7 EEF2K POLR3E USP31 ALDOA AC093512.1 MAPK3 CD2BP2 ENSG00000260219 PSMB10 VAC14 CMIP MAP1LC3B RPA1 SMYD4 CLUH AC005696.1 RNF227 PLD6
SHMT1 COPRS PCGF2 LOC100287808 PLXDC1 RARA DUSP3 HDAC5 GRN EFTUD2 DNAAF19 EFCAB13 ENSG00000263293 PNPO ENSG00000234494 FAM117A KAT7 NME2 TRIM25 AC015912.3 SCPEP1 BCAS3 CCDC47 DDX42 SNORD104
SNHG25 SNORA50C ENSG00000281311 LRRC37A3 AMZ2 AC005332.4 ENSG00000290793 WIPI1 SLC39A11 TMEM94 WBP2 TNRC6C TMC6 SLC26A11 SGSH ACTG1 SEH1L CNDP2 BSG ENSG00000267751 RPS15 MEX3D ADAT3 SCAMP4 ICAM5
ICAM4-AS1 PRKCSH ODAD3 HOOK2 CALR TRMT1 PKN1 ENSG00000273654 AC008798.2 MAP4K1 EIF3K DYRK1B ACTMAP SNRPA CCDC61 DACT3 DACT3-AS1 NAPA RPL13A ENSG00000267905 ZSCAN5A ZSCAN5A-AS1 KLF11 DNMT3A KHK
LINC03063 EML4 EML4-AS1 SOCS5 ENSG00000222005 TGFBRAP1 TSN LINC02572 ENSG00000286957 VMA22 IMP4 FAM168B CERS6 PECR TMEM169 CNPPD1 RETREG2 ABCB6 CUL3 NUCLEOLIN GIGYF2 CAPN10 CAPN10-DT STK25 ENSG00000289555
D2HGDH AC114730.1 TBC1D20 ESF1 NDUFAF5 SNX5 MGME1 NANP ZNF337-AS1 NORAD PLCG1 PLCG1-AS1 STK4 STK4-DT SLC35H1 LOC124904917 FAM217B PPP1R3D LOC124905013 TTC3 PIGP AP001432.1 ZBTB21 ZNF295-AS1 SUMO3
BCL2L13 ATP6V1E1 KLHL22 SNAP29 PI4KA IGLV1-47 GUSBP11 ENSG00000290440 HPS4 SRRD TCN2 Z95114.4 FOXRED2 CBX6 RBX1 TCF20 ENSG00000182057 SCO2 LOC124906209 BHLHE40 BHLHE40-AS1 CAPN7 COL6A4P1 NKIRAS1 NR1D2
LZTFL1 AC099782.2 MAPKAPK3 POC1A SLC25A26 LRRC58 BTNL12P KLF15 EFCAB12 U2SURP U2SURP-AS1 SSR3 KLHL24 VPS8 NOP14 GRK4 CC2D2A FBXL5 PACRGL PI4K2B RELL1 GUF1 CCNG2 LIN54 LAMTOR3
INTU NR3C2 GATB SLC12A7 NSUN2 SRD5A1 JMY CAST CDKL3 UBE2B ENSG00000273345 ANKHD1 ANKHD1-EIF4EBP3 GNPDA1 ENSG00000254333 LARP1 RNF44 CLK4 RREB1 MCUR1 GMNN ZNF322 ENSG00000286819 Z98745.2 HCG27
AL662844.4 UQCC2 SRSF3 CCND3 CNPY3 ENSG00000287825 ATG5 HDAC2 ENSG00000228624 FUCA2 GET4 AC072054.1 CYTH3 ETV1 SNHG26 CCDC126 ENSG00000288962 SKAP2 ZNRF2 UBE2D4 GNB2 GIGYF1 TRIP6 MIR6875 ORAI2
PRKAR2B DNAJB9 THAP5 ENSG00000004866 LUC7L2 FMC1 FMC1-LUC7L2 ENSG00000286171 AC073140.2 ATP6V0E2 ATP6V0E2-AS1 REPIN1 MFHAS1 ASAH1 ENSG00000245281 ASPH MIR4470 PDP1 MIR378D2HG MIR378D2 POP1 RIDA SYBU ENSG00000248050 PHF20L1
AC083843.2 ENSG00000289405 PTP4A3 ASTILCS RN7SKP114 ATOSB CENPP NOL8 ZNF367 AL133477.2 SNX30 SLC31A2 TTLL11 AL161731.1 PTGES2 PTGES2-DT MIGA2 TSC1 GFI1B MIR548AW RALGDS CACFD1 QSOX2 PHPT1 ENSG00000288873
DPP7 TCEANC TSR2 GNL3L BEX4 INTS6L INTS6L-AS1 FMR1 FMR1-AS1 ENSG00000274086 TNFRSF14 GALE KHDRBS1 RNF19B SNIP1 INPP5B HECTD3 COA7 KYAT3 RBMXL1 PBXIP1 FLAD1 RUSC1 RUSC1-AS1 MSTO1
AL353807.2 PFDN2 NIT1 SDHC TADA1 DHX9 ENSG00000287808 PPP1R12B CENPF TOMM20 HEATR1 NET1 BMI1 ENSG00000230555 WASHC2C ENSG00000290460 TMEM273 WASHC2A WASHC2EP PPA1 MICU1 PRXL2A TRIM8 SFXN4 SEC23IP
BUB3 ENSG00000226900 LRRC56 WEE1 STX3 VPS37C RAB3IL1 PRDX5 TRMT112 CTSF CEP57 DPAGT1 ENSG00000289124 USP2 NINJ2 NINJ2-AS1 ITFG2-AS1 ITFG2 ENSG00000258325 ATF7IP ENSG00000244573 ENSG00000290040 SCAF11 ENSG00000289046 ENSG00000258017
COPZ1 AC034102.7 DDIT3 TBC1D15 AC084398.2 UNG DDX54 RITA1 LINC01234 MED13L ENSG00000289302 STARD13 AL627232.1 AKAP11 DHRS12 ENSG00000231856 F10-AS2 CUL4A PABPN1 IRF9 SDR39U1 ENSG00000258744 PRPF39 PRPF39-DT TIMM9
KIAA0586 ALDH6A1 LIN52 OIP5-AS1 LINC03065 CPEB1 CPEB1-AS1 ENSG00000260702 CDIP1 VPS35L SEPHS2 AC007603.1 RSPRY1 PSME3IP1 B3GNT9 MTSS2 ATXN1L AC009053.2 PDPR2P AC099524.1 ZNF778-DT DPH1 TMEM102 SNHG29 ENSG00000277108
DRC3 TOM1L2 POLDIP2 VMA12 ENSG00000258924 PIGW MYO19 ENSG00000287644 EIF1 VAT1 ENSG00000264070 ENSG00000291175 AKAP1 TANC2 AC005972.3 TCAM1P SPHK1 CBX8 SLC25A10 ENSG00000262001 RAB31 RIOK3 EPG5 PIAS2 KATNAL2
UBXN6 CATSPERD LONP1 MIR1238 DHPS ENSG00000285589 JUNB SUGP2 ARMC6 USF2 ENSG00000288942 HNRNPUL1 GEMIN7 BLOC1S3 BBC3 ODAD1 LMTK3 LIN7B PRMT1 AC008655.2 UBE2S COLEC11 ENSG00000235072 RTN4 PPP3R1
AC017083.1 PCBP1-AS1 SLC20A1 ENSG00000237753 ORC4 MBD5 WDSUB1 WDR75 ENSG00000288866 OSGEPL1 OSGEPL1-AS1 SF3B1 PTMA LINC00654 TASP1 LINC01431 LINC01260 PCIF1 AL162458.1 ENSG00000224565 ADNP ADNP-AS1 RAB22A ENSG00000291067 ENSG00000130703
UCKL1 ENSG00000156273 CBR1 ENSG00000289001 PKNOX1 PDXK MAPK1 TNRC6B ADSL ENSG00000284431 PARVB SETMAR RPSA GMPPB ARHGEF3 ENSG00000174840 AC092418.2 SLMAP ATP6V1A NAA50 RAB7A TMEM108 CDV3 ANAPC13 CEP63
ENSG00000288700 XXYLT1 TNK2 ENSG00000224614 PCGF3-AS1 IDUA MAEA PAICS PPAT GAR1 GAR1-DT SNHG8 SNORA24 WDR17 KIF2A ENSG00000288643 CCNB1 AC010273.2 ARRDC3-AS1 ARSK SKIC3 APBB3 SLC35A4 MIR6831 TCERG1
TMEM14C NOL7 ENSG00000261071 HMGN4 H2BC12 HLA-E ABCF1 ENSG00000290047 CSNK2B GPANK1 ENSG00000263020 SNRPC SYNCRIP ENSG00000271793 PNISR ENSG00000228506 ZBTB24 ZBTB24-DT ABRACL SYNJ2 RAMACL GPR146 TTYH3 SNX13 ENSG00000279048
AVL9 LSM5 EEPD1 DBF4 SLC25A40 BRI3 FIS1 ST7-OT4 ENSG00000275359 ENSG00000277583 ZNF800 NDUFB2 NDUFB2-AS1 SLC4A2 LOC128092247 INSIG1 INSIG1-DT EN2 EN2-DT CLN8 KBTBD11-OT1 PPP1R3B ENSG00000248538 ELP3 NDUFAF6
TP53INP1 MTERF3 PTDSS1 TZMP1 TOPORS ENSG00000288684 RFK CDK20 PTCH1 EPB41L4B RBM18 MRRF RC3H2 STRBP TOR1A PNPLA7 GEMIN8 TXLNG PRDX4 PGK1 ATP7A ENSG00000248503 TIMM8A STEEP1 ATP6AP1
ATP6AP1-DT TMEM52 FHAD1 RAP1GAP TENT5B LINC01756 TESK2 ENSG00000288208 OSBPL9 GTF2B LRRC8D ENSG00000272931 ZNF644 SLC44A3-AS1 SYPL2 WDR77 ATP5PB INKA2 INKA2-AS1 BOLA1 S100A6 YOD1 PFKFB2 TBCE LOC124904559
LGALS8 LGALS8-AS1 ACTN2 DESI2 C10orf53 HNRNPH3 SHLD2 GLUD1 ZDHHC16 EXOSC1 PPRC1 SLC68A1 SMNDC1 STK33 ACCS LINC02733 AP005273.1 LRFN4 TAF1D BKGD ENSG00000284057 PANX1 ZNF202 ENSG00000290080 FBXL14
SLC2A13 RAPGEF3 SLC48A1 HOXC5 ENSG00000144785 CNPY2 SPRYD4 MBD6 ENSG00000287908 LINC03235 USP15 MIR6125 KICS2 ENSG00000243024 AMDHD1 CCDC38 NT5DC3 ENSG00000257327 CRY1 AC078929.1 PWP1 PRDM4 C12orf43 PSMD9 ENSG00000256950
AC069503.4 ENSG00000256044 DDX55 RAN HMGB1 USPL1 DGKH EMC9 JKAMP L3HYPDH PPM1A ESR2 GALC EVL CDCA4 VPS18 RORA AC009560.1 CHSY1 KCTD5 ENSG00000279901 HCFC1R1 THOC6 ZNF263 SNN
BFAR ENSG00000260430 UBFD1 EARS2 MAZ AC009133.2 ENSG00000280607 LOC105371240 TANGO6 PDPR AARS1 DDX19B CFDP1 AC009163.7 ENSG00000197943 LINC02139 MIR5093 ENSG00000260795 APRT MNT CAMKK1 ZNF232 ZNF232-AS1 RANGRF WSB1
MIR4522 LINC03146 CDK5R1 PSMB3 RPL19 KCNH4 SEC14L1 SNHG20 SCARNA16 MIR6516 SEPTIN9 ENSG00000279886 USP36 EIF4A3 ENSG00000279259 ATP5F1A SHC2 ARID3A CBARP ENSG00000267778 MIDN ENSG00000288704 CIRBP CIRBP-AS1 HDGFL2
CRB3 TMED1 C19orf38 ABHD8 CCDC124 RAB3A GDF15 PLEKHG2 LTBP4 CIC TRAPPC6A SLC1A5 AC008622.2 DHX34 ENSG00000288827 PLA2G4C HSD17B14 HS1BP3 LDAH EPCAM ENSG00000234690 FAM161A PCBP1 PCGF1 RNF181
ENSG00000288858 MITD1 MRPL30 OLA1 NCKAP1 TTLL4 GMPPA AC053503.5 GBX2 GBX2-AS1 NOP56 MIR1292 TRMT6 MCM8 ENSG00000286235 SMIM26 ENSG00000284776 ACSS1 TM9SF4 GDF5 CEP250 MIR1289-1 TTI1 RPRD1B SLC9A8
HEMK2 WDR4 ARVCF ENSG00000227710 DERL3 ZNRF3 MAFF PDGFB LINC01639 CAMK1 TATDN2 ENSG00000289763 TSEN2 LINC01267 PTPN23 PTPN23-DT AC108693.2 POGLUT1 H1-10 DNAJC13 NMNAT3 SLC25A36 ENSG00000249540 RPL22L1 ZMAT3
MIR548AQ MXD4 LCORL WDR19 ENSG00000249207 SNORA26 DANCR LOC107986281 MIR4449 CRACD G3BP2 USO1 HERC5 FAM13A CAMK2D NPY1R CENPU RAI14 SLC1A3-AS1 MCCC2 LOC340090 FOXD1 TMEM232 ENSG00000288758 CAMLG
HSPA9 ANKHD1-DT HMGXB3 TIGD6 RNF145 BOD1 MGAT1 HIVEP1 VARS1 ATF6B TAPBP TAF8 EEF1A1 ENSG00000229862 SLC17A5 LIN28B NUS1 ENSG00000289372 EPM2A AL023806.1 TFB1M FOXK1 IGF2BP3 HOXA1 HOTAIRM1
ENSG00000276528 BBS9 ENSG00000228015 VPS41 EIF4H ZCWPW1 MEPCE ACHE NAMPT NAMPT-AS1 CHCHD3 RNU6-92P RNY1 LINC01003 ARHGEF10 PCM1 POLR3D MIR320A NSD3 AC087623.2 IKBKB IKBKB-DT ENSG00000253669 ENSG00000251003 FBXO32
TONSL DMAC1 NDUFB6 CHMP5 BAG1 GRHPR TSTD2 NCBP1 SNX30-DT SLC2A8 MAN1B1 MAN1B1-DT TBL1X CLCN4 CCNB3 KANTR TAF1 CHIC1 MAP2K4P1 RLIM TCEAL8 MORF4L2 ENSG00000231154 NXT2 CHCHD2P1
SSU72 SSU72-AS1 PANK4 PER3 NECAP2 SH2D5 AL663074.1 CLIC4 PAQR7 FAM76A AL020997.5 PTP4A2 LOC128031832 C1orf216 TRAPPC3 PABPC4 LOC130932201 SCMH1 AC093151.8 FOXJ3 ZMYND12 PPCS IPO13 ENSG00000288573 MRPL37
CYB5R5 FGGY HSD52 PSMA5 SETDB1 DENND4B ENSG00000289935 SLC25A44 SLC19A2 Z99572.1 PPP2R5A LINC02608 AC092803.1 AC092803.4 BATF3 AL160408.2 IRF2BP2 ENSG00000229291 ZNF669 ENSG00000286747 KLF6 ENSG00000288755 AL358780.1 AL590068.1 AL359546.1
REEP3 DNAJC12 PBLD DDX21 PSAP AP3M1 PPIF HOGA1 ENSG00000249967 PITX3 CNNM2 LOC107984265 CTBP2 LINC01164 IFITM3 AC136475.5 DEAF1 NUP98 PGAP2 MICAL2 TMEM86A HTATIP2 NAT10 ENSG00000255139 ESRRA
ENSG00000290057 NEAT1 FADD SLC35F2 RAB39A HMBS ENSG00000245385 LOC101929473 LTBR ENO2 RIMKLB TM7SF3 TNS2-AS1 MIR615 STAT6 LRIG3 LRIG3-DT RASSF3-AS1 LINC01404 LINC00934 KDM2B AC073593.2 GTF3A PDX1 SPART-AS1
SPART ESD DLEU2 AL442067.3 TPP2 CHAMP1 BCL2L2 SRP54 ENSG00000258704 FLVCR2 ZFYVE21 XRCC3 NUDT14 ENSG00000257622 LOC105370791 VPS13C ENSG00000259251 MAP2K1 COMMD4 ENSG00000246877 LINS1 WDR90 ENSG00000228201 FBXL16 PGP
HMOX2 NMRAL1 MIR193BHG TBX6 CBLN1 SYNAGE ENSG00000262950 AC007861.2 CHD9 SLC9A5 CTCF LOC100505942 NFATC3 PMFBP1 LOC112268165 RN7SL774P DHX33 ENSG00000262099 ENSG00000288748 ENSG00000288929 ACACA GHDC HOXB3 HOXB4 ACSF2
NME1-NME2 NME1 RPL36AP48 AC007448.3 PRKAR1A ENSG00000290024 CCDC57 OSBPL1A BCL2 PLPP2 ARHGAP45 DAZAP1 PDE4A ENSG00000267519 DDX39A IFI30 ELL ZNF93 TBCB DPF1 SPRED3 SIRT2 NFKBIB AC010605.1 DEDD2
ZNF526 OPA3 ENSG00000279407 SYMPK AC011450.1 KLKP1 PUM2 ADCY3 LBH MCFD2 RAB11FIP5 AC010913.1 MAT2A KDM3A DBI C2orf76 SFT2D3 LINC02478 DCAF17 METTL8 CYBRD1 ZC3H15 AC005540.1 CFLAR-AS1 SERPINE2
ENSG00000289018 MIR1244-1 ING5 NRSN2-AS1 PDYN-AS1 KIF16B CBFA2T2 OSER1 OSER1-DT UBE2V1 LINC01742 GNAS PSMG1 ENSG00000288593 TXNRD2 TRMT2A RANBP1 THAP7 THAP7-AS1 YPEL1 ENSG00000215478 LARGE1 Z82244.2 HMOX1 MAPK12
TRNT1 ITPR1 ARL8B AC037193.1 XYLB VIPR1 ZBTB47 ENSG00000230084 TMEM42 MIR564 GPX1 MON1A RBM6 NISCH PSMD6 SUCLG2 SUCLG2-DT SIAH2 ENSG00000289005 KPNA4 KRT8P12 ABCF3 AC128709.1 SLC26A1 AC113615.1
LAP3 ENSG00000289201 SCARB2 FAM47E CYP2U1-AS1 PLA2G12A AC053545.1 PGRMC2 NOCT C4orf46 SAP30 SAP30-DT CYP4V2 FLJ38576 NDUFS6 TENT4A LINC02213 NADK2 ZBTB35 LOC124900976 ANKRA2 UTP15 ENC1 ZBED3 ZBED3-AS1
PDE8B FBXL17 ENSG00000286503 CEP120 ZNF608 RAPGEF6 SLC22A4 FAM13B ENSG00000246323 ETF1 ENSG00000289155 EIF4EBP3 DIAPH1 ENSG00000228737 AC134043.2 C1QTNF2 RUFY1 RASGEF1C ENSG00000280161 C6orf62 LINC02828 H2BC8 H2AC8 WHR1 DXO
CLPSL2 USP49 TNFRSF21 UBE3D LINC03014 LINC03015 DNAAF5 PRKAR1B ARL4A ENSG00000271253 ENSG00000196295 GARS1 LOC100996437 PHTF2 TMEM60 STAG3 GPC2 FBXL13 ARMC10 EFCAB10 ZNF783 GALNT11 Metazoa_SRP SLC39A14 RDH10-AS1
LINC01607 GEM NAPRT ENSG00000279605 SLC33A2 COMMD5 LINC02851 AL512604.3 EBLN3P ZBTB5 RN7SL30P ENSG00000204055 TMEM250 NSMF BCOR ZNF81 CLCN5 AL591212.1 LINC01278 ZMYM3 NONO CHM STK26 VMA21 AF274853.1
MXRA8 MIB2 ARHGEF16 AL031291.1 SDHB RCC2 LYPLA2 ENSG00000289835 COL8A2 EIF2B3 ENSG00000287582 JAK1 ENSG00000288804 ZRANB2 ZRANB2-DT LRRC8B CIART ENSG00000289041 IVNS1ABP ENSG00000273004 ENSG00000229989 UTP25 RCOR3 RRP15 LEFTY2
URB2 TAF5L GALNT2 SEC61A2 PHYH SKIDA1 CCDC6 SLC25A16 RNLS ENSG00000289952 PANK1 PPP1R3C CNNM1 SLF2 AL138762.1 GSTO2 MIR4482 AL157888.1 ENSG00000289568 RPLP2 ART5 SWAP70 ENSG00000289919 TRIM44 AC087521.1
OSBP PATL1 B3GAT3 BATF2 FOSL1 UNC93B1 PCF11 YAP1 YAP1-DT TIMM8B SDHD ENSG00000255292 AP000757.2 HSPA8 P3H3 GPRC5D-AS1 LDHB ENSG00000285854 ETNK1 ETNK1-DT AC022509.3 DENND5B HNRNPA1 CS ENSG00000257303
NAB2 CEP83 CEP83-DT GAS2L3 ENSG00000257476 FBXW8 WSB2 AC003982.1 SCARB1 SLC15A4 ENSG00000256209 ENSG00000279455 LNX2 ENSG00000186184 HSPH1 N4BP2L1 AL137060.3 OBI1 DAD1 CDH24 L2HGDH DMAC2L AC005225.2 ENSG00000283627 FOXN3
FOXN3-AS1 CCDC88C CCDC88C-DT OTUB2 INF2 USP3 SNAPC5 MIR4512 SMAD3 PAQR5 PAQR5-DT TLE3 PPCDC MAN2C1 ENSG00000260274 MINAR1 MIR4514 PDE8A BLM CRTC3-AS1 FAM169BP ENSG00000259424 MPG NPRL3 NME4
DECR2 MCRIP2 KREMEN2 CARHSP1 AC133552.5 ENSG00000291188 SEZ6L2 ASPHD1 ORAI3 ENSG00000261487 NOD2 LINC02128 PLEKHG4 ENSG00000260156 RNF166 CTU2 SLC22A31 MC1R TIMM22 TRPV3 SPAG7 YBX2 GPS2 CD68 PER1
MIR4521 ENSG00000251537 AC005324.5 MIR451B MIR451A MYO18A ENSG00000277511 EPOP STAT3 SCRN2 ENSG00000263798 HOXB6 ANKRD40 MSI2 ENSG00000286732 MIR142HG YPEL2 DHX40 UNC13D JMJD6 METTL23 FASN AC132872.2 SLC16A3 AC011731.1
SMAD2 AC015819.2 TMEM259 MKNK2 GADD45B NFIC TIPE1 TIMM44 AC010336.8 FBXL12 UBL5 ENSG00000267082 ZNF799 ENSG00000268744 FARSA IER2 REX1BD ZNF90 ENSG00000269303 TMEM147 TMEM147-AS1 POLR2I ENSG00000279504 ERF PPP1R13L
POLR1G SCAF1 ZNF331 RPS9 AC245052.1 ENSG00000279959 ZNF460 ZNF460-AS1 ZNF814 TMEM18 TMEM18-DT ID2 ATL2 NRXN1 HK2 CD8A EIF2AK3 RPIA TBC1D8 TBC1D8-AS1 ZC3H8 AC010894.3 HOXD10 HOXD1 HAGLR
MIR7704 NEUROD1 CERKL FAM171B MIR1245A MIR1245B HSPE1 HSPD1 SATB2 NDUFS1 EEF1B2 ENSG00000277502 TNS1 AAMP PNKD DNPEP DNPEP-AS1 AC114812.2 DTYMK ENSG00000274949 RASSF2 E2F1 LOC124904972 EPB41L1 ZNF217
AL157414.2 GATA5 BIRC7 LRRC3 LRRC3-DT SLC19A1 ZNF280A KIAA1671 Z99774.1 MIATNB ENSG00000275942 ENSG00000276991 PISD GTPBP1 WBP2NL PRR5 PRR5-ARHGAP8 NUP50 NUP50-DT AL008718.2 VGLL4 LINC00690 AC006058.3 LIMD1 CCDC51
TMA7 PARP3 RRP9 AC097015.1 PDHB EOGT ENSG00000244513 NEPRO-AS1 QTRT2 CCDC191 PDIA5 GOLIM4 KLF3 ENSG00000231160 SCFD2 FRAS1 SLC39A8 CYP2U1 ANK2 MFSD8 ABHD18 NDUFC1 NAA15 AC025754.1 DIMT1
RIOK2 AC008883.3 COMMD10 ENSG00000271918 SAR1B SEC24A PURA CYSTM1 RPS14 FAXDC2 GEMIN5 PAK1IP1 C6orf52 DTNBP1 NHLRC1 ENSG00000287483 ENSG00000216331 HCG20 MICA AGPAT1 ENSG00000204110 MRPL2 KLC4 CUL9 SCIRT
KLHL32 OSTM1 RPF2 PEX7 UTRN AL031056.1 AKAP12 ZBTB2 WTAP LOC124901499 LOC105375118 LFNG AIMP2 PMS2 ZNF316 HOXA7 HUS1 UPP1 TMEM120A MAGI2-AS3 GJC3 AC004522.3 UFSP1 CAPZA2 FAM3C
SND1 PDIA4 C8orf74 NPM2 UBXN8 FNTA UBE2V2 ARMC1 MRPS28 SLEAR KLF10 LOC101927245 CYRIB ENSG00000253720 NOL6 FBXO10 TLE4 AGTPBP1 ENSG00000285907 GADD45G SPTLC1 RABEPK GTF3C4 DDX31 PPP1R26
TUBB4B CACNA1B RPS6KA3 RBM3 AC115618.1 PRICKLE3 BEX3 PLS3-AS1 UTP14A FIRRE FUNDC2 TPRG1L AL513320.1 SMIM1 ACOT7 AL031848.2 PRDM2 CROCC ENSG00000290096 SLC66A1 AKR7A2 UBXN10 PLA2G2C TMEM222 TXLNA
AL109945.1 MAP7D1 AIRIM PPIH EBNA1BP2 CFAP57 MIR6733 NRDC BTF3L4 USP24 EXTL2 ATP1A1 AL391069.1 CGN TRIM46 LOC124904686 RIT1 LMNA TAGLN2 IGSF9 QSOX1 ASPM ENSG00000290125 DDX59 PLEKHA6
CD46 ENSG00000227925 WDR26 RGS7 LOC124904601 COX20 BX323046.2 PFKFB3 USP6NL USP6NL-AS1 RPP38 RPP38-DT ZNF485 CAP1P2 CISD1 PALD1 PANK1-AS1 FRA10AC1 TLL2 FRAT2 ENSG00000225850 ERLIN1 SLK ENSG00000289744 LOC102724351
PDZD8 PRDX3 RGS10 TACC2 IKZF5 ACADSB ENSG00000283141 TMEM80 AP006623.1 LOC124902629 GALNT18 TIMM10 VEGFB AP001453.1 EHD1 ZNHIT2 AP003068.3 ENSG00000278050 SNX32 ALDH3B1 CHKA ENSG00000255236 STARD10 ALKBH8 NPAT
ATM REXO2 BACE1 CACNA2D4 TAPBPL CD27-AS1 U47924.1 AC087239.1 ENSG00000289928 CAPRIN2 SINHCAF FLJ13224 RPAP3 ENSG00000257433 KMT2D LARP4 TAMALIN RARG HOXC4 CBX5 ENSG00000289154 SHMT2 AC137834.2 LOC128125814 HMGA2
IRAK3 SLC6A15 SCYL2 DEPDC4 TXNRD1 GPN3 FAM216A MLXIP DENR OGFOD2 ABCB9 ENSG00000256028 CDK2AP1 DHX37 ENSG00000280117 AC122688.5 ENSG00000256906 LINC01257 AC073578.2 NOC4L DDX51 KLF12 DZIP1 OXA1L OXA1L-DT
C14orf93 LRRC9 AL133299.1 ATP6V1D EIF2S1 AL137786.2 AL162151.3 DYNC1H1 AL583722.2 GPR132 AVEN RTF1 CCNB2 HERC1 AC013553.3 PRMT2IP IMP3 RASGRF1-AS1 RAMAC ZSCAN2 ENSG00000286505 AEN RHCG SELENOS PGAP6
RPL23AP5 STUB1 VASN ENSG00000140650 TMEM186 ENSG00000291073 ENSG00000258186 ENSG00000261045 KDM8 MVP ENSG00000238045 BCKDK AC007491.1 ENSG00000288753 UTP4 CHTF8 DERPC IL34 ENSG00000278862 OSGIN1 ENSG00000224888 AC135782.3 CDK10 LINC02166 URAHP
MIR22HG PELP1 PELP1-DT EIF5A ENSG00000239203 ALDOC MRM1 DUSP14 ENSG00000289110 DHX58 CCDC43 ENSG00000279879 ENSG00000228782 ENSG00000291120 CDK5RAP3 NFE2L1 NFE2L1-DT LUC7L3 AMZ2P1 H3-3B LGALS3BP FAAP100 HGS ARL16 MIR6787
CABLES1 INO80C ENSG00000267140 ENSG00000289891 CTIF NDUFS7 AP3D1 TLE6 MFSD12 AC005786.2 INSR SHFL ICAM1 CDC37 MIR1181 LYL1 EPS15L1 MED26 ENSG00000141979 GTPBP3 ARRDC2 MAST3 SSBP4 UBA52 GATAD2A
CEP89 FAAP24 CEBPA CEBPA-DT GRAMD1A ZNF146 ZNF565 CCDC97 LOC105372401 TMEM91 QPCTL SNRPD2 AC011466.1 ZNF114 ENSG00000268186 SEC1P FCGRT LOC105372435 JOSD2 ZNF865 ID2-AS1 YWHAQ LAPTM4A ENSG00000223734 GAREM2
BABAM2 RBKS MTA3 ACYP2 ENSG00000289065 AHSA2P ENSG00000289247 PNO1 DNAAF10 ANXA4 C2orf42 POLE4 ST3GAL5 ENSG00000232504 DUSP2 WDR33 TLK1 ATF2 MIR933 AC096649.1 HOXD11 HOXD9 ENSG00000237380 NFE2L2 AC079305.1
HSPE1-MOB4 CFLAR CASP8 IRS1 AC010735.2 SP100 AC093802.2 ANKMY1 DUSP28 ZCCHC3 LINC01730 AL023913.1 AL109837.3 XRN2 AL117332.1 ENSG00000290390 ENTPD6 ACTR5 SRSF6 ENSG00000288000 SNAI1 LINC01270 LINC01524 ATP5F1E ENSG00000289837
TCEA2 AATBC ENSG00000288885 LSS MCM3AP-AS1 ENSG00000260924 ENSG00000289481 UFD1-AS1 C22orf39 YDJC AL049747.1 MPST TST GCAT TPTEP2-CSNK1E ENSG00000291015 KCNJ4 ST13 XPNPEP3 SEPTIN3 NEK10 SCAP CELSR3 ENSG00000228350 P4HTM
IFRD2 PHF7 BAP1 SFMBT1 ENSG00000280417 SPATA12 FHIT CHMP2B RMP64 MSL2 RNF13 LRRC34 LRRIQ4 FNDC3B POLR2H NRROS ENSG00000288990 DGKQ TACC3 TMEM129 SLC75A1 ENSG00000249673 TBC1D14 SEPSECS ENSG00000281501
TMEM33 ENSG00000249771 HADH AP1AR ENSG00000260526 ANKRD50 JADE1 ELF2 ENSG00000288785 ENSG00000151611 TMA16 SLC25A4 LRP2BP ANKRD37 ICE1-DT NLN SGTB MARVELD2 TBCA ARSB MTX3 HSPA4 ENSG00000279691 AC113410.4 JADE2
CDC25C ENSG00000120709 ENSG00000280987 PAIP2 NRG2 PPARGC1B STC2 NSD1 MXD3 ZFP62 LYRM4-AS1 E2F3 H3C9P HLA-F-AS1 ENSG00000227758 ENSG00000273340 RNF5 MIR6833 KIFC1 ILRUN ILRUN-AS1 MIR7111 KCNK5 KIF6 FOXP4
FOXP4-AS1 LOC124901321 HSP90AB1 ELOVL4 LOC124901351 RRAGD ANKRD6 AFG1L ENSG00000287044 ECHDC1 STX7 PLAGL1 SERAC1 GTF2H5 EZR PDGFA-DT TMEM184A ZDHHC4 ENSG00000290106 HOXA5 FKBP9 PPIA CCT6P1 LINC03006 CCT6A2P
AUTS2 CT66 CDK6 ENSG00000184414 ENSG00000289886 PSMC2 ENSG00000235354 PUS7 DUS4L COG5 DUS4L-BCAP29 CEP41 CALD1 RHEB LOC105375594 PRAG1 ATP6V1B2 REEP4 RHOBTB2 NKX3-1 EXTL3 EXTL3-AS1 RRS1 RRS1-DT TPD52
